# HECW2-AS1

Organism: Homo sapiens
Source: Enrichr library lncHUB lncRNA Co-Expression
Set type: genes whose expression correlates most with the named gene across public RNA-seq samples
Resource: https://amp.pharm.mssm.edu/lnchub/

Genes (100):
NANS, CPNE4, TBL1Y, ADRB1, PRAC1, ZNF615, PM20D2, NCAPD3, RABEP2, PLPP6, RFPL2, POTEH, ZNF761, TUT7, DHRS7, TRIM68, YIPF1, ADPRM, PLPP1, TXNDC16, FAM3B, TSPAN1, ARFGAP3, ZNF350, HOXB13,
NWD1, TBPL1, SLC45A3, SORD, ZNF613, ZNF813, DMXL1, ACP3, ACAD8, MTREX, CAMKK2, RWDD2A, ERGIC1, KLK3, TESK2, KLK4, ARG2, GLB1L3, SLC44A4, SPDEF, CAB39L, CHRM1, TMEM121B, STEAP1, POTEM,
LRRC26, FAAH, BBS4, PPP3CA, TRIM36, CUX2, FBXO25, PABPC1L2A, GLB1L2, ANO7, CHRNA2, PMEPA1, GOLM1, MSMB, ARHGAP6, PNPLA7, ABCC4, TRPV6, SIM2, SLC2A12, ENTPD5, TRPM4, HOMER2, STEAP4, PAK1IP1,
NAAA, RCAN3, LMAN1L, CANT1, PDE9A, SEC22C, HERPUD1, TRPM8, TMPRSS2, OR51E2, STYK1, PGM3, STEAP2, BEND4, RAB3B, PDLIM5, RDH11, ALDH1A3, NKX3-1, PRAC2, PABPC1L2B, RNF41, SLC30A4, ATP2C1, CREB3L4
